Set: Dominant cleft palate
Species: Homo sapiens
Database: Enrichr library Rare Diseases GeneRIF Gene Lists
Set type: genes associated with a disease
Resource: https://www.ncbi.nlm.nih.gov/gene/about-generif

Genes (66):
- SLC19A1 (solute carrier family 19 member 1)
- SATB2 (SATB homeobox 2)
- COL11A2 (collagen type XI alpha 2 chain)
- BMP4 (bone morphogenetic protein 4)
- MTHFD1 (methylenetetrahydrofolate dehydrogenase, cyclohydrolase and formyltetrahydrofolate synthetase 1)
- IRF6 (interferon regulatory factor 6)
- COL2A1 (collagen type II alpha 1 chain)
- TERT (telomerase reverse transcriptase)
- HOXA2 (homeobox A2)
- BRIP1 (BRCA1 interacting DNA helicase 1)
- CDH1 (cadherin 1)
- SHH (sonic hedgehog signaling molecule)
- PIEZO2 (piezo type mechanosensitive ion channel component 2)
- LGR5 (leucine rich repeat containing G protein-coupled receptor 5)
- NOL4 (nucleolar protein 4)
- WNT3 (Wnt family member 3)
- TPM1 (tropomyosin 1)
- PTCH1 (patched 1)
- SPECC1L (sperm antigen with calponin homology and coiled-coil domains 1 like)
- KRT74 (keratin 74)
- POLR1D (RNA polymerase I and III subunit D)
- TCOF1 (treacle ribosome biogenesis factor 1)
- TWIST1 (twist family bHLH transcription factor 1)
- ANOS1 (anosmin 1)
- MEIS2 (Meis homeobox 2)
- KLHL3 (kelch like family member 3)
- EFNB1 (ephrin B1)
- SNRPB (small nuclear ribonucleoprotein polypeptides B and B1)
- MAPRE2 (microtubule associated protein RP/EB family member 2)
- FGF8 (fibroblast growth factor 8)
- FGF1 (fibroblast growth factor 1)
- MTR (5-methyltetrahydrofolate-homocysteine methyltransferase)
- MTRR (5-methyltetrahydrofolate-homocysteine methyltransferase reductase)
- PLCB4 (phospholipase C beta 4)
- LRP6 (LDL receptor related protein 6)
- PERP (p53 apoptosis effector related to PMP22)
- RUNX2 (RUNX family transcription factor 2)
- AMER1 (APC membrane recruitment protein 1)
- GRHL2 (grainyhead like transcription factor 2)
- KAT6B (lysine acetyltransferase 6B)
- CLPTM1L (CLPTM1 like)
- PAX9 (paired box 9)
- GRHL3 (grainyhead like transcription factor 3)
- CKAP4 (cytoskeleton associated protein 4)
- TUBB (tubulin beta class I)
- TGFBR1 (transforming growth factor beta receptor 1)
- FOXC2 (forkhead box C2)
- MTHFR (methylenetetrahydrofolate reductase)
- TFAP2A (transcription factor AP-2 alpha)
- MSX1 (msh homeobox 1)
- TCN2 (transcobalamin 2)
- CTNND1 (catenin delta 1)
- TGFBR2 (transforming growth factor beta receptor 2)
- AXIN2 (axin 2)
- CHD7 (chromodomain helicase DNA binding protein 7)
- FLNA (filamin A)
- RYR1 (ryanodine receptor 1)
- MID1 (midline 1)
- TGFA (transforming growth factor alpha)
- DVL2 (dishevelled segment polarity protein 2)
- FGFR1 (fibroblast growth factor receptor 1)
- KLF4 (KLF transcription factor 4)
- GNAI3 (G protein subunit alpha i3)
- TP63 (tumor protein p63)
- SF3B4 (splicing factor 3b subunit 4)
- KCNJ2 (potassium inwardly rectifying channel subfamily J member 2)
